Gene-disease associations from all sources, text mining included, DisGeNET
Organism: Homo sapiens

PARKINSONISM-DYSTONIA, INFANTILE, 2: SLC18A2
PARKINSONISM/MELAS OVERLAP SYNDROME: CYTB
PAROXYSMAL NOCTURNAL HEMOGLOBINURIA 1: PIGA
PAROXYSMAL NOCTURNAL HEMOGLOBINURIA 2: PIGT
PARTIAL LIPODYSTROPHY, CONGENITAL CATARACTS, AND NEURODEGENERATION SYNDROME: CAV1
PATENT DUCTUS ARTERIOSUS 2: TFAP2B
PATENT DUCTUS ARTERIOSUS 3: PRDM6
PEELING SKIN SYNDROME 3: CHST8, FLG2
PEELING SKIN SYNDROME 4: CSTA
PEELING SKIN SYNDROME 5: SERPINB8, HMSD
PEELING SKIN SYNDROME 6: FLG2, CHST8, FLG-AS1
PEELING SKIN WITH LEUKONYCHIA, ACRAL PUNCTATE KERATOSES, CHEILITIS, AND KNUCKLE PADS: CAST, ERAP1, PSS
PELGER-HUET ANOMALY WITH MILD SKELETAL ANOMALIES: LBR
PELIZAEUS-MERZBACHER DISEASE, CONNATAL: PLP1
PELIZAEUS-MERZBACHER DISEASE, MILD: PLP1
PERIODIC FEVER, MENSTRUAL CYCLE-DEPENDENT: HTR1A
PERIPHERAL NEUROPATHY, AUTOSOMAL RECESSIVE, WITH OR WITHOUT IMPAIRED INTELLECTUAL DEVELOPMENT: MCM3AP, MCM3AP-AS1
PERIPHERAL NEUROPATHY, MYOPATHY, HOARSENESS, AND HEARING LOSS: MYH14
PERIVENTRICULAR NODULAR HETEROTOPIA 6: ERMARD
PERIVENTRICULAR NODULAR HETEROTOPIA 7: NEDD4L
PERIVENTRICULAR NODULAR HETEROTOPIA 8: ARF1
PEROXISOMAL BIOGENESIS DISORDER 3B: PEX12
PEROXISOMAL FATTY ACYL-CoA REDUCTASE 1 DISORDER: FAR1, CRX, RPGR
PEROXISOME BIOGENESIS DISORDER 10A (ZELLWEGER): PEX3
PEROXISOME BIOGENESIS DISORDER 10B: PEX3
PEROXISOME BIOGENESIS DISORDER 11A (ZELLWEGER): PEX13
PEROXISOME BIOGENESIS DISORDER 11B: PEX13
PEROXISOME BIOGENESIS DISORDER 12A (ZELLWEGER): PEX19
PEROXISOME BIOGENESIS DISORDER 13A (ZELLWEGER): PEX14
PEROXISOME BIOGENESIS DISORDER 14B: PEX11B, PHEX
PEROXISOME BIOGENESIS DISORDER 2A (ZELLWEGER): PEX5
PEROXISOME BIOGENESIS DISORDER 2B: PEX5, PEX1, PEX10, PEX13, PEX26
PEROXISOME BIOGENESIS DISORDER 3A (ZELLWEGER): PEX12
PEROXISOME BIOGENESIS DISORDER 3B: PEX12, PEX1, PEX2, PEX5, PEX26
PEROXISOME BIOGENESIS DISORDER 4A (ZELLWEGER): PEX6
PEROXISOME BIOGENESIS DISORDER 4B: PEX6
PEROXISOME BIOGENESIS DISORDER 5A (ZELLWEGER): PEX2
PEROXISOME BIOGENESIS DISORDER 5B: PEX2
PEROXISOME BIOGENESIS DISORDER 6A (ZELLWEGER): PEX10
PEROXISOME BIOGENESIS DISORDER 6B: PEX10
